Organism: Sus scrofa
Source: Gene Ontology annotations
Aspect: biological process
Evidence codes: ISS sequence or structural similarity

Genes annotated directly (1):
- OPRM1 (opioid receptor mu 1): involved in, ISS

GO term: negative regulation of Wnt protein secretion
Any process that stops, prevents, or reduces the frequency, rate or extent of the controlled release of a Wnt protein from a cell.
Identifier: GO:0061358
Parent terms: is a negative regulation of cell communication; is a negative regulation of signaling; is a negative regulation of protein secretion; is a regulation of Wnt protein secretion
Regulates: negatively regulates Wnt protein secretion
